Metabolism: FMO
Caenorhabditis elegans, WormCat

Genes (5):
fmo-1 fmo-2 fmo-3 fmo-4 fmo-5
